Carbamoyl-phosphate synthetase 1 deficiency ORPHA:147
Homo sapiens, Enrichr library Orphanet Augmented 2021

Set type: genes associated with a disease
Resource: http://www.orphadata.org/

Genes (101):
AADAT, ADGRA3, AJUBA, ALDH1B1, ALDH7A1, AMBP, AMOTL2, ANTXR1, AOX1, ASS1, CALD1, CAP2, CCN1, CHST3, CLDN12, CMBL, COL12A1, COL27A1, COL4A2, COL4A5, CPS1, CTH, DAG1, DDAH1, EGFR,
ENAH, ENPP1, FADS1, FAT1, FBXO17, FERMT2, FGF2, FIGN, FKBP10, GCSH, GNG12, GPC6, GPX8, HACD3, KCTD3, KIRREL1, LAMB1, LGR4, LIFR, LRIG3, LRP4, LRP6, MAGI1, MID1, MIR1915HG,
MOCOS, MPDZ, MTTP, MYO1B, NCKAP1, NR2F1, NR2F2, ONECUT2, PACSIN3, PAICS, PANK1, PCSK9, PLOD2, PLS3, PNPLA3, POGLUT2, PRRG1, PRTG, PTPN21, PTPRF, PTPRG, RAI14, RBFOX2, RCN1, ROBO1,
SCD, SH3D19, SHBG, SLC16A1, SLC39A14, SLC7A2, SMARCA1, SMOC1, SNAI2, STC2, SUGCT, SYDE1, TBX3, TEAD1, TEAD4, TENM3, TJP1, TMEM97, TOM1L1, TRABD2B, TSPAN6, TTC23, WNT3, YAP1, YES1,
ZNRF3
